Organism: Homo sapiens
Source: Harmonizome dataset PID Pathways
Set type: pathway
Association: protein-pathway associations from curated pathways
Measurement: association by literature curation

Genes (17):
- AGRP (agouti related neuropeptide)
- APH1A (aph-1A gamma-secretase subunit)
- APH1B (aph-1B gamma-secretase subunit)
- CASK (calcium/calmodulin dependent serine protein kinase)
- CTTN (cortactin)
- CXCL8 (C-X-C motif chemokine ligand 8)
- EGFR (epidermal growth factor receptor)
- FYN (FYN proto-oncogene, Src family tyrosine kinase)
- MC4R (melanocortin 4 receptor)
- NCAN (neurocan)
- NCSTN (nicastrin)
- POMC (proopiomelanocortin)
- PSEN1 (presenilin 1)
- PSENEN (presenilin enhancer, gamma-secretase subunit)
- PTN (pleiotrophin)
- SDC3 (syndecan 3)
- SRC (SRC proto-oncogene, non-receptor tyrosine kinase)

Set: Syndecan-3-mediated signaling events
Link: http://public.ndexbio.org/#/network/052075b8-6196-11e5-8ac5-06603eb7f303
